Organism: Homo sapiens
Source: Enrichr library Rummagene signatures
Set type: gene sets mined from supplementary tables of open-access papers
Resource: https://rummagene.com/

Labelled down (1101):
ACTB, CTXN1, MAGEA6, RPLP0, PSG7, LGALS3BP, PIGY, FTL, MPV17, XXYLT1, LYRM4, LAMP1, KLHL28, LDHA, TMEM126B, EFNB1, MBOAT7, RAB11FIP1, BABAM2, ADAR, CD151, SH3D19, ANG, SUPV3L1, CMTM8,
CCDC32, TUBB3, ARL6IP1, CITED2, ATP6AP2, SDHD, PAK4, NUP37, EEF1A1P5, MRPS2, ACTG1, GLUD2, P3H2, TALDO1, YARS2, DUT, WDCP, PARVB, ATP5PO, RBM22, CANT1, LRR1, AKR7A2, HADHB, TMEM138,
CMTM7, ARL8B, RAB7A, PRPS1, PHLDA1, SNAI2, CD81, CST3, CENPA, MKNK2, MEMO1, HCFC1, WSB2, MRPS6, SSX5, ATP6V1A, ITGB5, DEPDC1, UBE2E1, PARD6G, COPB1, CERS2, ZDHHC18, KCTD6, AKR7L,
RUNX3, OSBPL9, MTHFD1L, SMPD1, SLC39A14, TMEM98, BCKDK, RAVER1, VDAC1, WWTR1, ATIC, CNPPD1, DDR1, FAAP20, PSG8, SPRY4, RBBP9, IARS1, SHARPIN, ANKRD33, POM121, SPATC1L, NT5C3A, TM7SF3, OAT,
FGD1, PPT2, IDS, SMARCB1, UBE2E3, ERI1, SLC7A1, PTPA, ERGIC3, SLC18B1, ATF2, PPP4R1, ARID1A, AGO1, YIF1B, OSTC, PEDS1-UBE2V1, ST7, NIPSNAP1, B3GNT6, SKP1, BLOC1S4, PSG6, RMC1, RPLP0P6,
TMBIM6, NPRL3, NLK, ETFRF1, PXN, SPRED2, DDAH1, IPO4, NOC4L, MAGED1, MAD2L2, EXTL2, DYM, PGAM1, PTGES3, FAABTP, SMIM29, AGPAT1, RTN3, UBE2L6, SNAP29, PORCN, COTL1, GOLT1B, PALB2,
LYPLA1, PLPP1, MMADHC, CDC25B, TMEM69, PIGT, BCL2L1, ACP1, CHRAC1, CSTB, MRPS30, UBXN11, RAC1, SAMD4B, VIM, TRIOBP, SSX6P, CTDSP1, MTCL2, IFITM3, SCMH1, DNAJC15, LIMS1, GNPDA1, ATP5MJ,
HACD3, BTG3, CUTA, RHOG, EIF3K, METRN, UBLCP1, ATOX1, VKORC1, TPST1, BRWD1, ITM2C, CCND3, OCRL, EIF2B1, FOXRED2, CNNM3, HAX1, FOXN3, CHCHD10, PPIF, NAV2, RNF181, STMN1, RPL9,
LITAF, STAM, MCM6, PLEKHB1, BOLA2, FHL2, SF3B4, RARA, FNDC3A, LDAH, SLIRP, CDCA5, CYB561A3, FASN, DYNLRB1, TMEM258, MAGEA8, LARP4B, SPRED1, MALSU1, PDK3, LRP10, SMG8, EFCAB14, CLDND1,
OSER1, ANXA5, GAPDH, ACOT7, ARID2, PRICKLE4, ARMC10, DEDD2, SELENOM, LRRC58, TMEM14A, NCALD, SRPRA, GPI, RMI1, ST3GAL5, CNOT7, NOA1, GLCE, GNE, CEACAM7, UBE2W, SPRING1, SATB2, PTRHD1,
NOL11, SSX4B, SLC5A6, WASHC5, ANAPC13, CDS2, ARB2A, SIAH2, CDC16, SSX2, MAP2K2, PGAM4, CRTAP, JTB, SLC31A1, XRCC1, FNDC3B, INVS, SNX27, ST6GAL1, TSPAN14, FIBP, ATP5MC2, STOM, SEC22C,
TFAP2A, SCAMP3, TTL, SNX2, HIPK2, ACTRT1, PKM, RNH1, EXD2, NUP205, PSMB8, ENTREP3, ABR, NPTN, RNF114, ALG8, GOLPH3, PSMD14, RAE1, SSX7, POMGNT1, CKMT1A, FAM167B, COMMD2, IDH1,
SIRPA, NETO2, ADGRG1, LEF1, SNX10, SPCS1, CKAP5, TRMT112, PAICS, TMEM60, LCLAT1, NOMO3, VAMP3, UTP4, AP2S1, NCOA4, GLTP, FOXN2, MARS2, COXFA4, FBXO28, ACY1, TGM2, ITGA5, HDGF,
PAM, GTF2A2, PTGES, TMEM230, TUBG1, CAP2, RPS7, RABGGTA, ABCF2-H2BK1, MRPS18B, CKMT1B, WASF3, PSMB2, LRFN3, TECR, ATMIN, CDC45, SNRPGP15, KAT2B, BTBD3, MEF2C, HSPB1, CSE1L, S100A11, CLRN1,
GNA13, CD44, SDCBP, SURF4, DLL3, NDUFS4, DSG2, DIMT1, FEM1A, DIP2B, CNIH1, AGER, IFNGR2, MYO1C, STXBP1, RAN, URM1, TYMS, CNOT8, SINHCAF, PIP4P2, DAD1, USB1, MED29, PDXP,
RAD21, CNN2, UBA1, SENP5, POLR2A, NIT2, BUB1, TRIB1, SNX16, DCAF7, RHPN2, CILK1, HIGD2A, PGK1, PCNX4, PRRC2A, CNDP2, ABHD6, SLC2A1, CYSTM1, SNRPG, BOP1, RHBDD2, STARD7, KIAA1191,
RAB1C, ZNRD2, ME2, PATL1, SNX17, ATP5F1C, MMD, ORC5, GNAO1, YTHDF2, C1QBP, SC5D, EPAS1, POPDC1, SF3B6, UBE2Q2, UCHL3, SRGAP2, DDI2, SDHB, FBXL20, GNG4, EIF3L, SRPX, MBNL1,
SEC23B, CCNH, CPD, XBP1, PRDX1, ADNP, GRINA, ABHD4, SNX3, KAT6A, SIGMAR1, GTF3A, GIPC1, TXNIP, YWHAB, RPS5, DMAC2, TFDP1, WDR83OS, PRKRA, EDA2R, MAVS, NOMO1, DAB2, PSG4,
ARL2BP, SUPT4H1, SYDE1, POM121C, FAXDC2, RPL10A, RTL8C, HSD17B12, ACD, TMEM177, SPRY1, APOO, YPEL5, VEGFB, BZW2, CKB, RFX7, COX8A, TMEM8B, TUFM, MAEA, TBC1D7, PRR32, PSMC6, HMGA2,
ATP6V0E2, PSEN2, ODC1, TMEM59, ABCF2, COPE, PCNA, DESI2, GNS, CHCHD2P9, PAK2, PKNOX2, NEO1, PGAP6, LPP, PRDX3, MED31, NMNAT2, LRRC42, PCBD1, XPO6, NR2F2, MAPK3, DOLPP1, DNAJC10,
SLC1A5, PEX11B, PRPS2, TIMP2, AGAP1, MGRN1, NDC1, DOCK7, ESCO2, ANKRD34A, TAF9B, AADAT, PTPN12, CPNE3, ATAD1, SLC35A4, NT5DC1, IL1RAP, KATNAL1, TMEM167A, F8A2, ANAPC1, TLE1, DTD2, CLEC16A,
NMD3, HDAC4, COPG1, AVPR2, SGK1, IPO9, RAB5C, SLX1A, SSX3, VANGL2, TFG, B2M, DEPDC1B, ANKIB1, ATP6V1B2, FN3KRP, MAPK1, TIMP1, TMEM106B, MRPL12, PEDS1, FOXD1, ADIPOR1, TMEM158, GASK1B,
SSX8P, LANCL1, MCM5, APMAP, MAGEA9, TSPO, GLYR1, CENPQ, PFKP, CAV1, NHERF1, WDR18, TMEM248, PRNP, TMEM131, SASH1, FBXO7, PELI1, ARF1, RTL8B, RFC3, HPS3, CREB3L2, MAP1S, SERINC3,
E2F8, COPS7B, MTMR12, EDEM1, ZNF207, YIPF4, CTSD, ACLY, TFAP4, RHPN2P1, CSNK2A1, APRT, PSG1, CS, PUDP, GUCD1, CHCHD2, FAM167A, RPS2, SH3BP4, NOMO2, PHTF1, GLB1, GDI1, RABGAP1L,
CTSH, CKS1B, RAB1B, SIN3A, GLS, SCARA3, EIPR1, TOMM34, FCMR, EP300, ECT2, PLAT, SRD5A3, PSMA5, TPST2, FKBP1C, CEACAM1, MYO5A, EIF4EBP2, FASTKD1, MTMR4, ANO8, MED30, MED20, EDNRB,
SAMM50, GNAI2, CAMK2N1, MVB12B, FDFT1, DERL1, NTAQ1, TBPL1, CLPTM1, CAPZB, CLN3, MGST3, MICOS10-NBL1, DNAJB5, NEU1, CSNK2A2, AGK, NEMP1, SHMT1, APEX2, VWA5A, CBX4, NAE1, SCYL1, HSPBP1,
TCF12, MRPL3, ZNF362, CEACAM5, GPM6B, CREB5, SLC66A3, TAF2, RNFT2, LGMN, GSKIP, LAMP2, S100PBP, RNF24, CHN2, PMP22, BRPF3, PKMYT1, PACC1, SSX2B, MDH1, CTSC, AKR7A3, TBC1D13, ATP1B1,
ID3, TFDP3, UBE3C, CYB5R3, COX10, SEPTIN6, STK24, CEP41, KCNIP3, UBE4A, SEMA6A, VRK3, SV2A, PLTP, TMEM209, EIF4A1, HTRA1, SLC35A5, MAGEA9B, GPNMB, NIF3L1, NUP62, CD276, DUSP11, SPTLC1,
TLCD3A, SLC3A2, TRAF7, LSM5, PCCB, PON2, GABPB2, MED6, CTDSP2, SLC71A2, MCM2, CNOT3, MRPL10, PRXL2B, BUB3, NAV1, ADNP2, WBP2, MIF, ARHGAP1, NRP2, SLC35C1, NMB, ADGRA2, ARPP19,
SH3BGRL3, DPH3P1, ZNF281, WDR1, DHX15, PNKD, SH2B3, EIF3M, LHFPL6, STXBP6, POM121B, TMEM165, GGH, DCAKD, RPS13, FRMD6, PLSCR1, LYSMD2, TOM1, DUSP14, UBAP2L, AGTRAP, MARCKSL1, CTDNEP1, CCNA2,
MBNL2, CLIP3, RNF4, EIF4G2, CLNS1A, UBL3, SPSB1, SF3A2, ATG9A, TEFM, F8A3, RTL8A, RBMS1, RIMOC1, SS18L2, PPT1, MRPL13, USP21, GAMT, TMEM51, PRPF8, ATP6V0B, CISD1, GABPB1, ACVR1,
CDIN1, SSX4, IFITM2, MLF2, SHQ1, WDR36, B4GALT3, GNPAT, BAIAP2L1, ZFAND3, RRAGA, TUBGCP4, TUBA1C, KIF1B, RPL27, URB2, DGUOK, QPCT, CREG1, COPS8, DAZAP2, ACTN1, MGAT4B, PI15, ARCN1,
PSME4, VPS37A, CHST14, AAAS, PPA2, ALDOA, NTPCR, MEN1, PPP6C, RERE, CDK2, TFB2M, GMPS, G6PC3, ANKS1A, LARGE1, PPP2CA, NCDN, SSX9P, RPL18A, COX6A1, PYGB, ATP6V0D1, ABHD12, ACO2,
CCNI, RIPOR1, RPL23A, AKR1B1, SSR2, EIF3F, LYRM7, GMFB, SSX1, NBL1, RNASEK, ATRAID, ATG2A, SLC23A2, XPNPEP1, TOPBP1, PSG9, VPS25, BACE2, CSNK2A3, NAXE, ISOC2, ZFHX3, DONSON, SPACDR,
BTG1, PROSER1, ESYT1, TMEM201, ME1, CLDN12, PAQR3, LAPTM4B, UBE2J1, HIGD2B, TK1, TMEM64, KXD1, TMBIM4, NDUFAB1, TSC22D1, CYB5R1, SLC39A1, COMMD9, SEC61G, ENOPH1, DNTTIP1, GPR137B, UHMK1, SMAD5,
NOP10, BTBD2, SLC43A3, INTS3, MAD2L1BP, NDUFAF3, RHBDF2, FOXJ3, PRDX4, ZMAT5, FAM117B, MCTS1, POP5, VGF, ECD, MYPOP, F8A1, CD164, NSMCE4A, GLUD1, TMEM97, EIF1, DDT, FGF2, DDIAS,
VPS26C, KPNA2, CDK4, TMEM254, SPP1, COX7C, ECHS1, MAGEA3, JAM3, RAB5IF, PSMG2, PEPD, SACK1D, PPP1CA, SMARCD1, PCBP1, SLC25A5, PTTG1IP, HDDC2, AKIRIN2, PSMA1, RPS6KA4, FASTKD2, CSK, POLA2,
KDELR1, TMX2, LMBRD1, ARPC4, BCOR, TIMM9, SRSF8, ITM2B, TMEM184B, DCTN4, TOR1AIP1, ATP5PD, LRRC28, GCLM, TUBB, CASP2, GBA1, MAGEA10, TMEM243, RPS18, PSMB4, FKBP1A, NCK2, RPS9, PEMT,
PSG3, GYG1, CUL2, BRI3, STK26, TRIB3, MRPL4, OXA1L, EEF1A1, PABPC3, SPG21, DPH3, CCNG1, MED16, RPS29, KATNB1, ADCY9, EIF1B, TUBA1A, MCM8, SNX8, BOLA2B, NDUFB11, SLC4A2, ARF4,
SH3BGRL, GOT1, MTPN, MAGEA4, ABHD2, CHAF1B, DACT3, AK2, TSPAN6, RPS3, JAZF1, SYPL1, PTPN1, FAM222B, PABPC4, REEP5, TBC1D4, ERAL1, EXT2, RER1, PRR3, FXYD5, RCN2, DDX47, SRP9,
TMEM268, TRIP13, HMGA1, EOGT, ALDOC, AIMP2, FEM1B, ITPRIP, COX16, BRD3OS, CD59, NPEPPS, PGRMC1, ELK1, SF3B3, CRLS1, ASAP2, SPCS3, METTL9, CTSA, SNUPN, HSPA14, PABPC1, NDUFB5, ST3GAL6,
DEGS1, BTBD1, UQCRFS1P1, ETV4, MATCAP1, RPIA, CEACAM6, SLC25A3, BAG6, FGFRL1, TM2D1, UQCRFS1, GNB5, RIPK2, UBE2G1, NRDC, RGL1, TRIM33, FBXL18, TOMM6, FOS, IFFO2, DNAJB1, ADCY1, KTI12,
FEZ2, MAGEA11, GPN1, STK40, LMBR1, FASTKD3, TFRC, DDTL, CAPNS1, TIMM17B, CYP4V2, CYFIP2, UNG, HADH, IRS2, BFAR, ATP5F1A, MSMO1, MZT1, EFTUD2, ATP1B3, TGFBR2, SLC39A3, BCAT2, LY6E,
TMED5, CKS2, PLP1, CASC3, COMT, GLMP, TAB2, TRIM28, RAI14, TSPAN10, ETV5, MRPL47, TNFRSF21, RNF144A, NPM3, ZSWIM1, SLX1B, USP42, CYP20A1, SLC9A1, PLAGL2, ATP13A2, METAP1, TULP3, INSIG1,
HACD2

Gene set: PMC5226538-oncotarget-07-49677-s003.xlsx-pull-down genes-Unnamed 1
Study: PMC5226538
